Intracellular Monoatomic Ion Homeostasis (GO:0006873)
Homo sapiens, Enrichr library GO Biological Process 2026

Set type: genes annotated to a Gene Ontology biological process
Resource: http://www.geneontology.org/

Genes (19):
RHCG, SLC39A5, SLC39A8, SLC39A10, ATP13A2, CNNM4, COX11, SLC39A6, SLC39A14, MT3, MINPP1, RHAG, CLDN16, P2RY2, SLC4A11, SLC39A12, SLC39A4, SLC4A1, TESMIN
